Organism: Homo sapiens
Source: Enrichr library Rummagene kinases
Set type: gene sets mined from supplementary tables of open-access papers
Resource: https://rummagene.com/

Genes (432):
ABCC12, ACRV1, ACSBG2, ACTL7A, ACTL7B, ACTL9, ACTRT2, ADAD1, ADAD2, ADAM18, ADAM2, ADAM20, ADAM30, AKAP4, ANKRD7, ANP32D, ASB17, ASZ1, BARHL2, BEND2, BOD1, BOD1L2, BOLL, BPIFA3, BRDT,
BTBD18, BTG4, CALR3, CATSPER4, CATSPERT, CBY2, CCDC166, CCDC169-SOHLH2, CCDC172, CCDC175, CCDC179, CCDC182, CCDC185, CCDC196, CCDC27, CCDC42, CCDC63, CCDC70, CCDC73, CCDC83, CCER1, CCNB3, CCT8L1P, CCT8L2, CDC20B,
CDKL4, CETN1, CFAP92, CFAP97D1, CNBD1, CNBD2, COX7B2, CPHXL, CPHXL2, CRYGC, CSNK2A2IP, CST8, CST9, CST9L, CST9LP1, CT45A1, CT45A10, CT45A2, CT45A3, CT45A5, CT45A6, CT45A7, CT45A8, CT45A9, CT47A1,
CT47A10, CT47A11, CT47A12, CT47A2, CT47A3, CT47A4, CT47A5, CT47A6, CT47A7, CT47A8, CT47A9, CT47B1, CT47C1, CT55, CTAGE1, CTAGE15, CTAGE4, CTAGE6, CTAGE8, CTAGE9, CTCFL, CYLC1, CYLC2, DCAF4, DCAF4L1,
DCAF4L2, DCAF8L1, DCAF8L2, DDI1, DDX4, DEFB119, DEFB123, DKKL1, DMRTC2, DNAJB8, DNLZ, DPPA2, DRC11L, DYDC1, EFCAB5, EFCAB9, ELOA, ENO4, EPPIN, EPPIN-WFDC6, EQTN, ERICH6, ESX1, EXD1, FAM186A,
FAM187B, FAM217A, FAM24A, FAM24B, FANCD2OS, FBXO47, FER1L5, FKBP6, FMR1NB, FOXL3, FOXN4, FOXR1, FOXR2, FSCB, FSCN3, FTMT, GARIN1B, GARIN3, GDPD4, GJA8, GJE1, GK2, GPR156, GSC2, GSG1,
H1-1, H2AC4, H2AC8, H2AP, H2BC1, HDGFL1, HMGB4, IGBP1, IGBP1C, IL13, IQCF1, IQCF6, IQCM, IRGC, IZUMO2, KASH5, KCNU1, KCNV2, KCTD19, KIF2B, KIF4A, KIF4B, KRTAP5-10, KRTAP5-2, KRTAP5-7,
LELP1, LIN28B, LMNTD1, LRIT1, LRRD1, LRTM3, LYPD4, LYZL1, LYZL2, LYZL4, LYZL6, MAGEA1, MAGEA10, MAGEA11, MAGEA12, MAGEA2, MAGEA2B, MAGEA3, MAGEA4, MAGEA6, MAGEA8, MAGEA9, MAGEA9B, MAGEB1, MAGEB2,
MAGEB4, MAGEB6, MAGEB6B, MAGEC2, MEIG1, MEIOB, MEIOC, MEIOSIN, MGAT4D, MIA2, MORC1, MROH2B, MS4A5, MYO15A, NANOS2, NKX2-4, NMS, NUP210L, NUTM1, ODF1, ODF4, OOSP2, OPN5, OR10A2, OR10A4,
OR10A5, OR13G1, OR14A2, OR1C1, OR1J1, OR2D2, OR2D3, OR2J1, OR2J2, OR2J3, OR2W1, OR3A1, OR52D1, OR52E4, OR52E5, OR52E6, OR52E8, OR52N2, OR6A2, OR8B4, OR9A2, OTUD6A, P3R3URF, PAPOLB, PASD1,
PATE3, PATE4, PCDHA9, PDC, PDHA2, PGK2, PKD2L2, PNMA6E, PNMA6F, POM121L12, POM121L2, POU4F2, POU5F2, PPP3R2, PPP4R3C, PRDM14, PRDM7, PRDM9, PRM3, PRPS1L1, PRR23A, PRR23B, PRR23C, PRR30, PRSS37,
PRSS38, PRSS48, PRSS58, PXT1, RAD21L1, RANBP2, RBM46, RBMXL2, REC114, RFPL4B, RNF148, RNF151, RNF17, RPE, RPEL1, RTL9, SAXO1, SCP2D1, SEPTIN12, SEPTIN14, SHCBP1L, SIGLEC1, SIGLEC24P, SIGLECL1, SLC25A2,
SLC25A31, SLC25A51, SLC25A52, SLCO6A1, SOHLH2, SPACA1, SPACA7, SPATA16, SPATA19, SPATA22, SPATA31D1, SPATA31D3, SPATA31E1, SPDYE4, SPEM1, SPEM2, SPEM3, SPINT4, SPO11, SPPL2C, SPZ1, SSX1, SSX2, SSX2B, SSX3,
SSX4, SSX4B, SSX5, SSX6P, SSX7, SSX8P, SSX9P, STARD6, STK31, SULT6B1, SUN3, SUN5, SYCP1, TAF1, TAF1L, TAS1R1, TAS2R13, TAS2R19, TAS2R20, TAS2R30, TAS2R31, TAS2R33, TAS2R36, TAS2R39, TAS2R43,
TAS2R45, TAS2R46, TAS2R50, TBC1D21, TCP11, TEDDM1, TENT5D, TERB1, TEX13C, TEX19, TEX35, TEX36, TEX38, TEX44, TEX46, TEX47, TEX48, TEX50, TEX55, TFDP1, TFDP3, TGIF2LX, TGIF2LY, TLE7, TMCO2,
TMCO5A, TMEM202, TMEM225, TMEM247, TMEM270, TMPRSS12, TNP2, TOPAZ1, TPD52L3, TPTE, TPTE2, TRIM42, TRIML1, TRIML2, TRPC5OS, TSBP1, TSGA13, TSPYL1, TSPYL6, TTLL8, TUBA3C, TUBA3D, TXNDC8, UBE2U, UBQLN3,
USP26, USP29, UTF1, WDR87, WFDC11, WFDC3, ZCCHC13, ZNF117, ZNF121, ZNF486, ZNF490, ZNF506, ZNF595, ZNF648, ZNF679, ZNF708, ZNF716, ZNF718, ZNF722, ZNF726, ZNF728, ZNF729, ZNF732, ZNF735, ZNF90,
ZNRF4, ZPBP, ZSCAN5A, ZSCAN5B, ZSCAN5C, ZSCAN5DP, ZSWIM2

Set: PMC7436996-12915 2020 826 MOESM12 ESM.xlsx-spermatogonial SC SSEA4 KIT--GeneID KIT
Study: PMC7436996
